Organism: Homo sapiens
Source: Enrichr library Jensen DISEASES
Set type: genes associated with a disease
Resource: http://diseases.jensenlab.org/

Genes (10):
- DUSP23 (dual specificity phosphatase 23)
- DSPP (dentin sialophosphoprotein)
- HEBP1 (heme binding protein 1)
- ODAM (odontogenic, ameloblast associated)
- FAM20C (FAM20C golgi associated secretory pathway kinase)
- GJA1 (gap junction protein alpha 1)
- AIRE (autoimmune regulator)
- AMBN (ameloblastin)
- COL17A1 (collagen type XVII alpha 1 chain)
- DLX3 (distal-less homeobox 3)

Set: Dental enamel hypoplasia
